Organism: Danio rerio
Source: ZFIN single-gene phenotypes, by affected structure or process
Aspect: biological process

Genes whose perturbation gives this phenotype (1):
- ezh1 (enhancer of zeste 1 polycomb repressive complex 2 subunit): (decreased rate of occurrence) ezh1<b1394/+>; s843Tg/s843Tg ZDB-PUB-210622-27

Phenotype: Notch signaling pathway involved in arterial endothelial cell fate commitment
The series of molecular signals initiated by binding of an extracellular ligand to a Notch receptor on the surface of the target cell and contributing to the commitment of a cell to an arterial endothelial cell fate.
Identifier: GO:0060853
Synonyms: Notch signalling pathway involved in arterial endothelial cell fate commitment
Parent terms: is a Notch signaling pathway; part of arterial endothelial cell fate commitment
